Kinase: DAPK2 (death associated protein kinase 2)
Organism: Homo sapiens
Source: KEA3, PhosphoSitePlus 2021 library
Content: substrates from PhosphoSitePlus

Substrates (2):
DAPK2, RPTOR
